17430594-tableS3
Homo sapiens, Harmonizome dataset GeneSigDB Published Gene Signatures

Study: PMID:17430594
Link: http://genesigdb.org/genesigdb/signaturedetail.jsp?signatureId=17430594-tableS3
Set type: PubMedID
Association: gene-PubMedID associations by PubMedID of publication reporting gene signature
Measurement: association by data aggregation

Genes (233):
WDR1, PEX3, FBLN1, RGPD6, CIRBP, CAMTA1, SEC22C, ZDHHC4, TIMP3, PIK3CB, OAZ1, E2F3, PKP1, FNBP4, PHF11, ZC3H11A, MID1IP1, CDIPT, METAP1, RPL37, NSFL1C, CAB39L, LAMP1, WWTR1, BCKDHA,
DSTN, SSPN, SEPTIN10, OLFML3, CPNE3, SLC20A2, HSBP1, MOB4, ANXA4, NARS1, ANK3, HRAS, SCRN2, IGFBP2, SYTL1, ISL1, PTPRK, PNN, SMC4, SATB1, AZGP1, SS18, TOMM20, FUCA1, RFLNB,
ILK, FOSL2, TPM1, CGNL1, LRPAP1, ITPKB, ADPRM, RARRES2, CAMK2G, TMEM230, TNPO2, CTDSP1, GID8, MTDH, CLDN15, RHOA, RALB, ECHDC1, ALDH3A2, KLF3, INTS14, KIAA0319L, PNRC2, MACF1, PCCA,
TTC17, NCOR1, PIGB, OAT, AURKA, FSCN1, RNF19A, NAGK, SRSF8, LRRFIP1, FAM219B, TRAPPC10, WTAP, ERGIC3, CNPY2, DIP2B, BCL6, HSPE1, PSAP, HADHA, SLC4A7, APCDD1, RAB27B, DYNC1I2, LTBP4,
DHRS12, PBXIP1, SNX5, SOD1, AHCYL1, SIAH2, LTN1, SQOR, RBL2, GRIP1, G3BP2, DENND4C, PYGB, MTRFR, IER2, SDF4, PRSS8, ZNF627, UBE2D3, PPP2R5C, NCOA3, VPS26A, COQ8A, LRP10, HBE1,
GMPS, PAAF1, PRUNE2, EFNA3, LGMN, MAP2K3, SCAPER, GPX7, BTG2, HNRNPD, INTS13, ECE1, PLIN3, PCOLCE, TACC1, ATP5F1A, NDUFS4, SLC2A10, YPEL5, DNAJB12, TMC4, PPT1, FXYD3, TULP4, MSL1,
CCNB1, NT5C2, DIAPH1, NBR1, JMJD6, CASTOR1, PAMR1, GRHPR, HELZ, DUSP1, COPZ1, MTF2, PYM1, SPAG7, ADNP, TMSB10, NIPSNAP2, IWS1, GPRASP2, INTS10, BABAM2, FUNDC2, CDC40, NOA1, GOSR1,
EPS15, DNAJB5, PPP3CA, MRGPRF, LGALS3, KANK1, SLC66A3, RPS9, DHRS1, CWH43, EPHB6, NACC1, TM9SF3, FOSB, AK3, SLC71A1, PEX11B, CD151, LRRK1, LUC7L3, DAP3, VPS13D, CNN3, PHKG1, ESRP1,
NPTN, FAM120A, MRPL10, TNFRSF14, CCNT1, IDH3A, PTPRN2, ABHD16A, SH3BGRL, RACGAP1, TPRG1L, SLU7, C1S, ZC3HAV1, RAB34, ANXA11, NECAB3, SLC12A4, TMEM245, ZNF652, BCAS1, TMEM18, CRYBG1, PPP1R12A, CILK1,
PRPF8, CENPC, CDKN2D, COX18, MAOB, LIMS2, MATN2, AKAP11
